Organism: Sus scrofa
Source: Gene Ontology annotations
Aspect: biological process
Evidence codes: IEA electronic annotation

Genes annotated directly (2):
- CYP1A2 (cytochrome P450 family 1 subfamily A member 2): involved in, IEA
- CYP2D6 (cytochrome P450 family 2 subfamily D member 6): involved in, IEA

Further genes annotated to more specific terms (1):
NNMT

GO term: alkaloid metabolic process
The chemical reactions and pathways involving alkaloids, nitrogen containing natural products which are not otherwise classified as peptides, nonprotein amino acids, amines, cyanogenic glycosides, glucosinolates, cofactors, phytohormones or primary metabolites (such as purine or pyrimidine bases).
Identifier: GO:0009820
Synonyms: alkaloid metabolism
Parent terms: is a metabolic process
Child terms with annotated genes: nicotinamide metabolic process (1); alkaloid catabolic process (1); isoquinoline alkaloid metabolic process (1)
